aminoacyl-tRNA synthetase multienzyme complex
Homo sapiens, Enrichr library Jensen COMPARTMENTS

Set type: proteins located in a subcellular compartment
Resource: http://compartments.jensenlab.org/

Genes (97):
5S, AARS1, AARS2, ADO, AIMP1, AIMP2, BBOX1, CARS1, CARS2, CCL8, CDK5R1, CGN, CP, DALIR, DARS1, DARS2, DNAJB11, DST, DTD1, DUS1L, EARS2, EEF1A1, EEF1E1, EEF2, EIF2S3,
EML1, EPRS1, ETF1, EXOSC10, FARS2, FARSB, GARS1, GATB, GCA, GGN, HSA-MIR-15A-5P, HSD11B2, HSD17B4, HSP90B1, IARS1, IARS2, IFIH1, KARS1, LARS1, LARS2, LYST, MARS1, MARS2, MCCC1, MGAT3,
MGAT5, MITF, MORC3, MT-TI, MTERF1, NARS1, NARS2, NOL6, PARS2, PDHX, PDIA4, POLB, POLG2, POLR3E, PPIB, PRKN, PUS1, QARS, QRSL1, RAN, RARS1, RARS2, RIC1, RIC8A, RPL13A,
RPL5, SARS1, SARS2, SDCBP, SENP3, SNCAIP, SNORA70, SYNCRIP, TARS1, TARS2, TARS3, TP53INP1, TRIM21, TRMU, TSFM, UCN, VARS1, VARS2, WARS1, WARS2, YARS1, YARS2
